GO term: negative regulation of retrograde trans-synaptic signaling by neuropeptide
Species: Gallus gallus
Database: Gene Ontology annotations
Description: Any process that stops, prevents or reduces the frequency, rate or extent of retrograde trans-synaptic signaling by neuropeptide.
Identifier: GO:1905433
Synonyms: down regulation of retrograde trans-synaptic signaling by neuropeptide; down-regulation of retrograde trans-synaptic signaling by neuropeptide; downregulation of retrograde trans-synaptic signaling by neuropeptide
Parent terms: is a negative regulation of cell communication; is a negative regulation of signaling; is a regulation of retrograde trans-synaptic signaling by neuropeptide
Regulates: negatively regulates retrograde trans-synaptic signaling by neuropeptide
Aspect: biological process
Evidence codes: IEA electronic annotation

Genes annotated directly (1):
- SYT4 (synaptotagmin 4): involved in, IEA
